# MOEXIPRIL HYDROCHLORIDE

Organism: Homo sapiens
Source: DSigDB
Evidence: approved drug, PubChem bioassay activity

Targets (2):
- ACE (angiotensin I converting enzyme)
- AHR (aryl hydrocarbon receptor): Potency 9.4392 uM; AhR Potency (uM) 16.1535 uM
